Organism: Mus musculus
Source: Alliance of Genome Resources disease annotations
Evidence codes: IEA electronic annotation

Associated genes (2):
- Pth (parathyroid hormone): marker via orthology, IEA based on PTH (Hsa)
- Vdr (vitamin D (1,25-dihydroxyvitamin D3) receptor): implicated via orthology, IEA based on VDR (Hsa)

Further genes annotated to more specific terms (60):
- Zfp366 (zinc finger protein 366)
- Tnfrsf11b (tumor necrosis factor receptor superfamily, member 11b (osteoprotegerin))
- Prickle1 (prickle planar cell polarity protein 1)
- Hoxa3 (homeobox A3)
- Foxn1 (forkhead box N1)
- Ptcra (pre T cell antigen receptor alpha)
- Ptgs2 (prostaglandin-endoperoxide synthase 2)
- Pin1 (peptidyl-prolyl cis/trans isomerase, NIMA-interacting 1)
- mt-Atp6 (ATP synthase 6, mitochondrial)
- Myc (Myc proto-oncogene, bHLH transcription factor)
- Trmt2b (TRM2 tRNA methyltransferase 2B)
- Plxnd1 (plexin D1)
- Mapk1 (mitogen-activated protein kinase 1)
- Prodh (proline dehydrogenase)
- Mrpl40 (mitochondrial ribosomal protein L40)
- Kl (klotho)
- Tbce (tubulin-specific chaperone E)
- Crkl (Crk like proto-oncogene, adaptor protein)
- Vegfa (vascular endothelial growth factor A)
- Fgf8 (fibroblast growth factor 8)
- Mir30e (microRNA 30e)
- Slc25a1 (solute carrier family 25 (mitochondrial carrier, citrate transporter), member 1)
- Pi4ka (phosphatidylinositol 4-kinase alpha)
- Arvcf (armadillo repeat gene deleted in velocardiofacial syndrome)
- b2b954Clo
- Trappc10 (trafficking protein particle complex 10)
- Dicer1 (dicer 1, ribonuclease type III)
- Abcg2 (ATP binding cassette subfamily G member 2 (Junior blood group))
- b2b1941Clo
- Ptger2 (prostaglandin E receptor 2 (subtype EP2))
- Snap29 (synaptosomal-associated protein 29)
- Tgfbr2 (transforming growth factor, beta receptor II)
- Med15 (mediator complex subunit 15)
- Ess2 (ess-2 splicing factor)
- Cdc73 (cell division cycle 73, Paf1/RNA polymerase II complex component)
- Ufd1 (ubiquitin recognition factor in ER-associated degradation 1)
- Dock1 (dedicator of cytokinesis 1)
- Eng (endoglin)
- Ccnd1 (cyclin D1)
- Tbx1 (T-box 1)
- Kat6a (K(lysine) acetyltransferase 6A)
- Chrd (chordin)
- Trmt2a (TRM2 tRNA methyltransferase 2A)
- Cdc45 (cell division cycle 45)
- Pin1rt1 (peptidyl-prolyl cis/trans isomerase, NIMA-interacting 1, retrogene 1)
- Mrpl15 (mitochondrial ribosomal protein L15)
- Tango2 (transport and golgi organization 2)
- Ndst1 (N-deacetylase/N-sulfotransferase (heparan glucosaminyl) 1)
- Txnrd2 (thioredoxin reductase 2)
- Men1 (multiple endocrine neoplasia 1)
- Dgcr8 (DGCR8, microprocessor complex subunit)
- b2b2696Clo
- Gata3 (GATA binding protein 3)
- Gcm2 (glial cells missing homolog 2)
- Casr (calcium-sensing receptor)
- Dvl1 (dishevelled segment polarity protein 1)
- Trpv6 (transient receptor potential cation channel, subfamily V, member 6)
- Ednra (endothelin receptor type A)
- Aldh1a2 (aldehyde dehydrogenase family 1, subfamily A2)
- Hira (histone cell cycle regulator)

Disease: parathyroid gland disease
An endocrine system disease that is located in the parathyroid gland.
Identifier: DOID:11201
Synonyms: disease of parathyroid glands; Parathyroid Disease; parathyroid diseases; Parathyroid Disorder; parathyroid disorders
Parent terms: is a endocrine system disease
Child terms with annotated genes: hypoparathyroidism (46); hyperparathyroidism (18); Parathyroid Neoplasms (2)
